Decitabine
Homo sapiens, DSigDB

Evidence: text mining of abstracts

Genes named with it (140):
- GFAP (glial fibrillary acidic protein): PMID 21075782, 20150368, 22379135, 21470923, 20878131
- APOBEC3B (apolipoprotein B mRNA editing enzyme catalytic subunit 3B): PMID 23369223, 24520856, 20442312, 22349820, 23087155, 21127859
- GET1 (guided entry of tail-anchored proteins factor 1): PMID 22186629, 22186629, 24529164, 24529164, 24243398, 24243398
- CTAG2 (cancer/testis antigen 2): PMID 20480522, 20649179, 22060015, 22144115, 21626030, 23266925
- CBX8 (chromobox 8): PMID 20054818, 21349819, 22915211, 22139053, 23541763, 25004396
- TYRP1 (tyrosinase related protein 1): PMID 21303554, 21303554, 22310929, 22321754, 21901745
- HDAC2 (histone deacetylase 2): PMID 21486115, 22355002, 23440186, 22274925, 23618814, 23618814
- TIMM8A (translocase of inner mitochondrial membrane 8A): PMID 21875463, 22248469, 24885368, 22433410, 20487263, 23404119
- SFRP4 (secreted frizzled related protein 4): PMID 23200852, 23200852, 21638518, 23093371, 22672427, 19847810
- IL2 (interleukin 2): PMID 19922420, 22310929, 22310929, 22823387, 23641363
- ESR1 (estrogen receptor 1): PMID 20440553, 23844228, 23592396, 23810988, 20847288, 24643679
- MEG3 (maternally expressed 3): PMID 24006224, 21625215, 21625215, 24859196, 21540125
- CDT1 (chromatin licensing and DNA replication factor 1): PMID 22817326, 20488541, 22391163, 22391163, 23677067, 21990374
- PITX2 (paired like homeodomain 2): PMID 22056649, 24238559, 24248357, 23333245, 23667495, 23200852
- SCARNA5 (small Cajal body-specific RNA 5): PMID 24870746, 20150368, 24842301, 20956940, 21508384, 19847810
- CXCL12 (C-X-C motif chemokine ligand 12): PMID 21960286, 20109227, 22889515, 22220212, 22220212
- NSG1 (neuronal vesicle trafficking associated 1): PMID 21216937, 21325480, 19828754, 22772061, 24457556, 21796622
- TCOF1 (treacle ribosome biogenesis factor 1): PMID 24970385, 24970385, 21286664, 22945651, 20214599
- TP73 (tumor protein p73): PMID 22278203, 21811875, 22971533, 23055192, 23384909, 20507321
- CYP2C8 (cytochrome P450 family 2 subfamily C member 8): PMID 24878852, 23555160, 20116417, 20116417, 20211687, 23744638
- EREG (epiregulin): PMID 24382740, 24382740, 20109227, 20109227, 19555348, 23028963
- MSH2 (mutS homolog 2): PMID 19306077, 21875463, 23935509, 24642620, 22082530, 21850374
- PARP2 (poly(ADP-ribose) polymerase 2): PMID 21489980, 22570737, 24618889, 19459041, 24874286, 19732952
- TACR2 (tachykinin receptor 2): PMID 22889515, 19932585, 23188729, 23188729, 24264533, 24264533
- IL6 (interleukin 6): PMID 22438967, 24268632, 21353307, 21353307, 24746556, 21170958
- NFKB1 (nuclear factor kappa B subunit 1): PMID 20185823, 24198121, 20145149, 19730253, 22039417
- EGF (epidermal growth factor): PMID 22310291, 22127425, 22430797, 20875442, 23922722, 20399854
- DIRAS1 (DIRAS family GTPase 1): PMID 21987623, 19859801, 23354304, 23093371, 22274868, 22274868
- PRDX2 (peroxiredoxin 2): PMID 22910318, 21092172, 25003579, 21473137, 22419890, 24021942
- SERPINA1 (serpin family A member 1): PMID 21980513, 23007409, 20606036, 21219604, 20455010, 21453686
- CCND1 (cyclin D1): PMID 23200852, 20482749, 24100610, 21194482, 24665856
- CD8A (CD8 subunit alpha): PMID 21540307, 24088706, 22384167, 22306901, 20381863
- BRCA1 (BRCA1 DNA repair associated): PMID 20487263, 19466541, 22704346, 20564122, 23888958
- IGF2 (insulin like growth factor 2): PMID 21486115, 22355002, 23555160, 22401581, 22401581, 21540125
- VIPR1 (vasoactive intestinal peptide receptor 1): PMID 24198121, 24198121, 23364479, 23971832, 22940288
- RUNX3 (RUNX family transcription factor 3): PMID 21835883, 23648294, 23723708, 23723708, 22248469, 22664909
- HYCC1 (hyccin PI4KA lipid kinase complex subunit 1): PMID 22689435, 23347460, 23193918, 22907585, 20675009, 22039417
- WIF1 (Wnt inhibitory factor 1): PMID 23600203, 21873353, 20539942, 20596629, 22002305, 22002305
- COX8C (cytochrome c oxidase subunit 8C): PMID 23991164, 24141367, 24762999, 24762999, 24510345, 24510345
- CD44 (CD44 molecule (IN blood group)): PMID 19812376, 19812376, 22626806, 22002305, 22704346, 20565761
- HP (haptoglobin): PMID 24763005, 20630829, 20630829, 20952247, 20639048, 21217778
- FOXP3 (forkhead box P3): PMID 20424188, 24476360, 21621552, 24869907, 24869907
- MMP2 (matrix metallopeptidase 2): PMID 23510467, 23247457, 21703189, 23985780, 24099668, 20150368
- PRDM2 (PR/SET domain 2): PMID 20828818, 22300346, 22087297, 22363126, 22372344, 20675009
- HK1 (hexokinase 1): PMID 21875463, 23723708, 23192643, 21086786, 23373238, 21945024
- H2AX (H2A.X variant histone): PMID 23672687, 22144686, 22336201, 21654193, 22429326
- INS (insulin): PMID 20385879, 20532727, 20820869, 19882154, 21880588, 24584817
- RUNX1 (RUNX family transcription factor 1): PMID 23189137, 24300456, 21173572, 21828134, 21577204, 21425542
- PTK2B (protein tyrosine kinase 2 beta): PMID 23302305, 22787434, 21213215, 24570007, 20664824
- TSC1 (TSC complex subunit 1): PMID 24606436, 23529223, 20725785, 20144234, 21381982, 24973953
- MGMT (O-6-methylguanine-DNA methyltransferase): PMID 23159077, 19857042, 23859014, 23373238, 24568970, 20455010
- CSH1 (chorionic somatomammotropin hormone 1): PMID 20151152, 24382391, 22825043, 23864847, 23257466, 23888944
- MCL1 (MCL1 apoptosis regulator, BCL2 family member): PMID 23393812, 21550660, 21489980, 20028768, 23085751, 24356455
- KDM5A (lysine demethylase 5A): PMID 22010213, 22010213, 22275178, 22275178, 22153617
- AKAP12 (A-kinase anchoring protein 12): PMID 22052684, 23144859, 24042196, 24042196, 21310466
- CASP8 (caspase 8): PMID 20510339, 22493319, 21106551, 20132554, 20132554, 20589651
- CXCL14 (C-X-C motif chemokine ligand 14): PMID 20460540, 23982764, 24089458, 24099668, 20562917
- PGR (progesterone receptor): PMID 20440553, 23592396, 23028963, 22683940, 20697142, 19459041
- PTEN (phosphatase and tensin homolog): PMID 24604064, 25024751, 23415712, 21532503, 21170675, 20565761
- MBD2 (methyl-CpG binding domain protein 2): PMID 21724586, 21724586, 24040395, 21747116, 21165562, 22395469
- SOST (sclerostin): PMID 22162201, 22162201, 24322886, 24322886, 23415712, 23415712
- MIR203A (microRNA 203a): PMID 21323860, 21547903, 19843643, 22082000, 24559316, 21707582
- FBXW4 (F-box and WD repeat domain containing 4): PMID 24963497, 22076154, 23570548, 23660386, 23908969, 25077705
- VDR (vitamin D receptor): PMID 21342487, 20587525, 23620751, 20089040, 24736069, 22940288
- DAPK1 (death associated protein kinase 1): PMID 24989283, 22429346, 22429346, 24559316, 24495951, 21078381
- JAG1 (jagged canonical Notch ligand 1): PMID 22710922, 22906743, 21468541, 22207556, 23201008, 20927589
- OPTN (optineurin): PMID 24268632, 20510874, 22970168, 23051921, 23051921
- TRAPPC9 (trafficking protein particle complex subunit 9): PMID 19812376, 21536504, 24941254, 21779481, 24061410, 24316013
- DHRS9 (dehydrogenase/reductase 9): PMID 23992014, 20113832, 20113832, 24300456, 21577204, 23593653
- EPHB2 (EPH receptor B2): PMID 22841775, 20508797, 23264205, 24945829, 24198121, 22419550
- HSD17B1 (hydroxysteroid 17-beta dehydrogenase 1): PMID 21122138, 20593500, 22626806, 21219128, 23067401, 22907585
- DCK (deoxycytidine kinase): PMID 20510451, 20005183, 21465168, 21127859, 21858090, 24423613
- SLC22A3 (solute carrier family 22 member 3): PMID 24851174, 20497257, 22486352, 21486115, 24753644, 23741634
- PCNA (proliferating cell nuclear antigen): PMID 20210581, 22321754, 22230298, 21537485, 22950635, 23423710
- OTUD4 (OTU deubiquitinase 4): PMID 21274384, 21078381, 22095135, 22733721, 22733721, 20546602
- DAND5 (DAN domain BMP antagonist family member 5): PMID 23926181, 24018208, 24018208, 22821729, 21694727, 22566605
- MMP9 (matrix metallopeptidase 9): PMID 23510467, 22683940, 23709006, 22704346, 23549872, 23856509
- SOX2 (SRY-box transcription factor 2): PMID 21486115, 22880087, 23370212, 19263240, 22379135, 23364479
- DNMT1 (DNA methyltransferase 1): PMID 20348135, 20974210, 24875904, 21486115, 20682643, 22664909
- SOCS3 (suppressor of cytokine signaling 3): PMID 23302305, 23831618, 23432547, 21934357, 22739025
- KIT (KIT proto-oncogene, receptor tyrosine kinase): PMID 22451181, 23798029, 23493348, 21577204, 22438247, 20878131
- HBB (hemoglobin subunit beta): PMID 22632108, 23071272, 23260600, 22517012, 21700776, 24639139
- VIM (vimentin): PMID 22005459, 24099668, 20150368, 19843643, 20975101, 20878131
- BCL2L1 (BCL2 like 1): PMID 23432547, 22216282, 23856509, 21347233, 24665856
- DNMT3A (DNA methyltransferase 3 alpha): PMID 23408834, 21353307, 22355002, 24252647, 20547484, 23178755
- ABCA1 (ATP binding cassette subfamily A member 1): PMID 21697397, 24301926, 23402999, 23264205, 22549947, 20124482
- AKR1B1 (aldo-keto reductase family 1 member B): PMID 21500190, 23012352, 24173286, 21479368, 22139053, 22347519
- DSC2 (desmocollin 2): PMID 21559267, 21364582, 21364582, 24061410, 22941060, 22941060
- CDH2 (cadherin 2): PMID 21055032, 21373750, 24973953, 23376068, 22359217, 21368160
- MAGEA3 (MAGE family member A3): PMID 21626030, 23266925, 21829702, 24584817, 20381863
- EZH2 (enhancer of zeste 2 polycomb repressive complex 2 subunit): PMID 24018208, 23677067, 20502711, 21125401, 23095110, 23404119
- THOC1 (THO complex subunit 1): PMID 24632672, 22001963, 22064654, 22952718, 22952718
- ASRGL1 (asparaginase and isoaspartyl peptidase 1): PMID 24018208, 20596604, 20543860, 24441913, 23517143, 24157876
- MAPK3 (mitogen-activated protein kinase 3): PMID 23637748, 23302305, 23402999, 24945829, 24198121, 24377515
- ITGA3 (integrin subunit alpha 3): PMID 22915211, 20208569, 21638518, 23093371, 22363119, 22363119
- BBC3 (BCL2 binding component 3): PMID 21909380, 21654193, 23085751, 20357812, 19732952
- IDH2 (isocitrate dehydrogenase (NADP(+)) 2): PMID 24936872, 24936872, 24077826, 24077826, 24077826, 24688109
- CDK6 (cyclin dependent kinase 6): PMID 21544199, 23333942, 23333942, 23493348, 21909380, 19843643
- TENM1 (teneurin transmembrane protein 1): PMID 24002585, 23192643, 24006224, 21639937, 20639048, 23010743
- APP (amyloid beta precursor protein): PMID 22001921, 22001921, 22166205, 22166205, 21559427, 24964199
- VEGFA (vascular endothelial growth factor A): PMID 23333942, 23900443, 22395469, 23856509, 21755341
- TP53 (tumor protein p53): PMID 21449042, 21725200, 22278203, 22661322, 22664909, 20480522
- SPARC (secreted protein acidic and cysteine rich): PMID 22563191, 20606036, 21044612, 21532503, 20546602
- TNF (tumor necrosis factor): PMID 24875904, 21170958, 22718820, 24388544, 23368949, 19730253
- CD34 (CD34 molecule): PMID 22451181, 20869114, 21713321, 25089909, 21165581, 24374212
- LBX1 (ladybird homeobox 1): PMID 24018208, 22892849, 24157876, 23573917, 24859765
- SETD2 (SET domain containing 2, histone lysine methyltransferase): PMID 22632108, 21297970, 24211581, 21755341, 22648416, 23001853
- WT1 (WT1 transcription factor): PMID 21945024, 22740791, 23888944, 21638518, 21772049, 22040952
- PAK3 (p21 (RAC1) activated kinase 3): PMID 21909380, 24301926, 21903579, 21796622, 22472464, 22902638
- TCP1 (t-complex 1): PMID 21216873, 24286424, 24002123, 20381863, 22230298
- PAX3 (paired box 3): PMID 19828754, 21796622, 20512841, 21701495, 24676336
- EP300 (EP300 lysine acetyltransferase): PMID 24622842, 23051921, 20631054, 20089040, 21755341
- JAK2 (Janus kinase 2): PMID 22082000, 24440346, 20858855, 21470923, 21828134, 21425542
- PR@: PMID 24450031, 23420388, 24084368, 23484693, 23733767, 22917213
- SLC25A20 (solute carrier family 25 member 20): PMID 20550947, 22153617, 21317879, 21373752, 23703729
- KRT6B (keratin 6B): PMID 20863567, 21368160, 21078161, 19882154, 24591760, 23354304
- NES (nestin): PMID 23741634, 24056786, 21219128, 22379135, 20878131
- STAT3 (signal transducer and activator of transcription 3): PMID 24675762, 23604529, 22166205, 23022987, 23432547, 24440346
- CASP3 (caspase 3): PMID 24885368, 24268429, 21909380, 20502711, 21550660, 20460049
- MYCN (MYCN proto-oncogene, bHLH transcription factor): PMID 23739128, 23010743, 23899187, 23034519, 23364479
- IGFBP3 (insulin like growth factor binding protein 3): PMID 23007409, 23810988, 24964199, 24964199, 22401581, 22401581
- IL10 (interleukin 10): PMID 22288916, 22288916, 19882154, 21856273, 21621552
- TRAF3 (TNF receptor associated factor 3): PMID 23322201, 23322201, 23322201, 24156422, 23526416
- CDKN2A (cyclin dependent kinase inhibitor 2A): PMID 23159077, 21815748, 21815748, 24119743, 24119743, 20051228
- PYCARD (PYD and CARD domain containing): PMID 22429346, 20926535, 22733721, 20587535, 20587535
- YWHAG (tyrosine 3-monooxygenase/tryptophan 5-monooxygenase activation protein gamma): PMID 20674021, 21077739, 23679560, 24054159, 22961059, 24756800
- ATP1A3 (ATPase Na+/K+ transporting subunit alpha 3): PMID 22162201, 21797230, 19996551, 21515334, 20565761
- BCL2 (BCL2 apoptosis regulator): PMID 21909380, 22767021, 21265097, 23432547, 21479360, 24377546
- MYC (MYC proto-oncogene, bHLH transcription factor): PMID 23341364, 24970385, 21903580, 22002305, 22289496, 21053104
- RASSF1 (Ras association domain family member 1): PMID 20497257, 23408418, 20510036, 24634863, 22447862, 23007409
- DKK1 (dickkopf Wnt signaling pathway inhibitor 1): PMID 23698475, 23354304, 23093371, 20549706, 22672427, 19847810
- ATR (ATR checkpoint kinase): PMID 23159077, 20596629, 23698475, 23555160, 20208569, 20208569
- BNIP3 (BCL2 interacting protein 3): PMID 22461695, 21265097, 24211581, 21573703, 19732952
- GCK (glucokinase): PMID 24089458, 22347519, 21239437, 21167560, 24100630, 21310466
- HRAS (HRas proto-oncogene, GTPase): PMID 20080834, 23667495, 23152928, 23504398, 21170990, 23880861
- KRT8 (keratin 8): PMID 20501800, 24859765, 24859765, 24859765, 24859765, 24859765
- AURKB (aurora kinase B): PMID 20082576, 21987623, 23401472, 23071272, 22566605, 23493348
- EGFR (epidermal growth factor receptor): PMID 23675485, 22701735, 23504398, 22508389, 23440266, 23440266
- DDR2 (discoidin domain receptor tyrosine kinase 2): PMID 21943675, 20599948, 21424117, 22288916, 22001921, 21968610
- RNASEH2A (ribonuclease H2 subunit A): PMID 21170958, 20426865, 20510207, 23552700, 23552700
